histone H3K9 dimethyltransferase activity
Mus musculus, Gene Ontology annotations

Catalysis of the reaction: L-lysyl9-[histone H3] + 2 S-adenosyl-L-methionine = 2 H+ + N6,N6-dimethyl-L-lysyl9-[histone H3] + 2 S-adenosyl-L-homocysteine. This reaction is the successive addition of two methyl groups to the unmethylated lysine residue at position 9 of histone H3, producing histone H3K9me2.

Identifier: GO:0140942
Synonyms: histone H3K9 dimethylase activity; histone H3K9 mono/dimethylase activity; histone lysine N-dimethyltransferase activity (H3-K9 specific)
Parent terms: is a histone H3K9 methyltransferase activity
Aspect: molecular function
Evidence codes: IDA direct assay; IEA electronic annotation; ISO sequence orthology; ISS sequence or structural similarity

Genes annotated directly (2):
- Ehmt1 (euchromatic histone methyltransferase 1): enables, IDA (part of brown fat cell differentiation; occurs in chromatin) PMID:24196706
- Setdb1 (SET domain, bifurcated 1): enables, ISS; IEA; ISO
